opportunistic
Homo sapiens, Harmonizome dataset GeneRIF Biological Term Annotations

Set type: biological term
Association: gene-biological term associations from literature-supported statements describing functions of genes
Measurement: association by literature curation

Genes (14):
KLRK1 CARD8 PLAUR TBX21 LTF TLR4 PLAU NQO1 CD40 TF CARD9 TLR2 DEFB1 IL10
